Organism: Caenorhabditis elegans
Source: WormEnrichr library InterPro Domains 2019
Set type: genes whose proteins contain a domain or belong to a family

Genes (10):
mbl-1, mex-5, mex-6, moe-3, oma-1, oma-2, pie-1, rege-1, rnf-113, sut-2

Set: Zinc finger, CCCH-type
